GO term: response to fatty acid
Species: Danio rerio
Database: Gene Ontology annotations
Description: Any process that results in a change in state or activity of a cell or an organism (in terms of movement, secretion, enzyme production, gene expression, etc.) as a result of a fatty acid stimulus.
Identifier: GO:0070542
Parent terms: is a response to lipid; is a response to oxygen-containing compound
Child terms with annotated genes: cellular response to fatty acid (3)
Aspect: biological process
Evidence codes: IBA biological aspect of ancestor

Genes annotated directly (1):
- si:dkey-211g8.9 (si:dkey-211g8.9): involved in, IBA

Further genes annotated to more specific terms (3):
si:ch211-231m23.4, si:ch73-90p23.1, si:dkey-211g8.6
